Organism: Mus musculus
Source: Gene Ontology annotations
Aspect: biological process
Evidence codes: IBA biological aspect of ancestor; IDA direct assay; IEA electronic annotation; IEP expression pattern; IGI genetic interaction; IMP mutant phenotype; ISO sequence orthology; ISS sequence or structural similarity

Genes annotated directly (55):
- Dnase1l2 (deoxyribonuclease 1-like 2): acts upstream of or within, IMP PMID:21307874
- Lrp4 (low density lipoprotein receptor-related protein 4): acts upstream of or within, IMP (results in development of hair follicle) PMID:17119023
- Trps1 (transcriptional repressor GATA binding 1): involved in, IMP PMID:23133399
- Inhba (inhibin beta-A): involved in, ISS; IEA; ISO
- Hoxc13 (homeobox C13): acts upstream of or within, IMP PMID:21191399; IMP (results in development of vibrissa hair) PMID:9420327; IMP (results in development of hair shaft) PMID:9420327
- Pum2 (pumilio RNA-binding family member 2): involved in, IDA PMID:30735131
- Fzd6 (frizzled class receptor 6): acts upstream of or within, IMP PMID:15169958; IMP PMID:17172440 | involved in, IEA
- Lhx2 (LIM homeobox protein 2): acts upstream of or within, IMP PMID:24012369
- Lgr5 (leucine rich repeat containing G protein coupled receptor 5): acts upstream of or within, IGI with Lgr4 PMID:24680895
- Trp63 (transformation related protein 63): acts upstream of or within, IMP (results in development of vibrissa) PMID:16410075; IMP PMID:25503409
- Sox21 (SRY (sex determining region Y)-box 21): acts upstream of or within, IMP (results in development of hair cuticle) PMID:19470461
- Dsg4 (desmoglein 4): acts upstream of or within, IDA (results in development of skin) PMID:18692037
- Col6a1 (collagen, type VI, alpha 1): acts upstream of or within, IDA PMID:25989472; IMP PMID:25989472
- Shh (sonic hedgehog signaling molecule): acts upstream of or within, IMP (results in development of embryo) PMID:16054035
- Foxi3 (forkhead box I3): involved in, IMP PMID:26992132
- Alx4 (aristaless-like homeobox 4): involved in, IEA; ISO
- Rela (Rela proto-oncogene, NFKB subunit): acts upstream of or within, IMP (results in development of integumental system) PMID:16481354; IMP (results in development of hair follicle) PMID:16481354
- Fzd3 (frizzled class receptor 3): involved in, IEP PMID:11407985; IEA
- Nsdhl (NAD(P) dependent steroid dehydrogenase-like): acts upstream of or within, IMP (results in development of hair follicle) PMID:4435359
- Gsdma3 (gasdermin A3): acts upstream of or within, IMP PMID:15737203; IMP PMID:20977888; IMP PMID:9434940 | involved in, IMP PMID:28168650
- Vangl2 (VANGL planar cell polarity 2): acts upstream of or within, IMP (results in development of hair follicle) PMID:18849982
- Tfap2c (transcription factor AP-2, gamma): acts upstream of or within, IGI with Tfap2a (results in development of hair follicle) PMID:18824566
- Wnt10a (WNT family member 10A): involved in, IEA; ISO
- Tnfrsf19 (tumor necrosis factor receptor superfamily, member 19): acts upstream of or within, IGI with Eda PMID:18689798
- Sos1 (SOS Ras/Rac guanine nucleotide exchange factor 1): acts upstream of or within, IGI with Egfr PMID:9030684
- Egfr (epidermal growth factor receptor): acts upstream of or within, IMP (results in development of coat hair follicle) PMID:7618084; IGI with Sos1 PMID:9030684
- Acvr1b (activin A receptor, type 1B): acts upstream of or within, IMP PMID:16127153
- Zdhhc21 (zinc finger, DHHC domain containing 21): acts upstream of or within, IMP PMID:19956733
- Psen2 (presenilin 2): acts upstream of or within, IGI with Psen1 PMID:10557208
- Pdgfa (platelet derived growth factor, alpha): acts upstream of or within, IMP (results in development of hair follicle) PMID:10331973
- Celsr1 (cadherin, EGF LAG seven-pass G-type receptor 1): acts upstream of or within, IMP (results in development of hair follicle) PMID:18849982
- Krtap21-1 (keratin associated protein 21-1): acts upstream of or within, IMP PMID:17151017 | involved in, IBA
- Krtap6-2 (keratin associated protein 6-2): involved in, IBA
- Lama5 (laminin, alpha 5): acts upstream of or within, IMP (results in development of skin) PMID:18676816
- Edaradd (EDAR associated via death domain): acts upstream of or within, IGI with Edar (results in development of hair) PMID:544312
- Dicer1 (dicer 1, ribonuclease type III): acts upstream of or within, IMP (results in development of hair follicle) PMID:16682203
- Sav1 (salvador family WW domain containing 1): acts upstream of or within, IMP (results in development of hair follicle) PMID:18369314
- Dkk1 (dickkopf WNT signaling pathway inhibitor 1): acts upstream of or within, IDA (results in development of hair follicle) PMID:16682203
- Tgfb2 (transforming growth factor, beta 2): acts upstream of or within, IMP (results in development of hair follicle) PMID:15630473 | involved in, IMP PMID:10433821; ISS; IEA; ISO
- Foxn1 (forkhead box N1): acts upstream of or within, IMP PMID:21191399
- Apc (APC, WNT signaling pathway regulator): acts upstream of or within, IMP (results in development of coat hair follicle) PMID:17002498
- Fuz (fuzzy planar cell polarity protein): involved in, IMP PMID:20962855
- Ldb1 (LIM domain binding 1): acts upstream of or within, IGI with Lmo4 (results in development of coat hair follicle) PMID:17991461 | involved in, IEA
- Sox18 (SRY (sex determining region Y)-box 18): acts upstream of or within, IMP PMID:10742113; IMP PMID:11094083
- Eda (ectodysplasin-A): acts upstream of or within, IGI with Tnfrsf19 PMID:18689798; IMP PMID:18689798; IMP (results in development of vibrissa) PMID:544312
- Zmpste24 (zinc metallopeptidase, STE24): acts upstream of or within, IMP PMID:11923874
- Dbi (diazepam binding inhibitor): acts upstream of or within, IMP (results in development of coat hair follicle) PMID:16902415
- Ldb2 (LIM domain binding 2): acts upstream of or within, IGI with Ldb1 (results in development of coat hair follicle) PMID:17991461 | involved in, IEA
- Dlx3 (distal-less homeobox 3): involved in, IMP (occurs in epidermis) PMID:18684741
- Sox9 (SRY (sex determining region Y)-box 9): acts upstream of or within, IMP (results in development of coat hair follicle) PMID:16085486
- Apcdd1 (adenomatosis polyposis coli down-regulated 1): involved in, IEA; ISO
- Pias4 (protein inhibitor of activated STAT 4): acts upstream of or within, IEP PMID:10854042
- Cd109 (CD109 antigen): acts upstream of or within, IMP PMID:22846721
- Lgr4 (leucine-rich repeat-containing G protein-coupled receptor 4): acts upstream of or within, IGI with Lgr5 PMID:24680895; IMP PMID:24680895
- Edar (ectodysplasin-A receptor): acts upstream of or within, IGI with Edaradd (results in development of hair) PMID:544312; IMP (results in development of coat hair follicle) PMID:544312

Further genes annotated to more specific terms (44):
Naglu, Rhbdf2, Tmem79, Ctsl, Hdac1, Fgfr2, Ercc2, Snai1, Intu, Gli2, Smo, Trpc4ap, Ctnnb1, Pla2g10, Bcl2, Krt27, Rbpj, Gnas, Krt17, Foxq1, Runx1, Cdh3, Fgf7, Ngfr, Sostdc1,
Notch1, Runx3, Gorab, Foxe1, Nsun2, Hdac2, Dsc1, Nf1, Fgf10, Krt71, Ext1, Krt28, Atp7a, Lamc1, Krt25, Igfbp5, Myo5a, Fst, Nom1

GO term: hair follicle development
The process whose specific outcome is the progression of the hair follicle over time, from its formation to the mature structure. A hair follicle is a tube-like opening in the epidermis where the hair shaft develops and into which the sebaceous glands open.
Identifier: GO:0001942
Parent terms: is a hair cycle process; is a animal gross anatomical part developmental process; part of skin epidermis development
Child terms with annotated genes: hair follicle morphogenesis (40); hair follicle maturation (8); hair follicle placode formation (5)
